Organism: Xenopus tropicalis
Source: Gene Ontology annotations
Aspect: molecular function
Evidence codes: IBA biological aspect of ancestor; IEA electronic annotation

Genes annotated directly (1):
- gfus: enables, IEA; IBA

GO term: GDP-L-fucose synthase activity
Catalysis of the reaction: GDP-L-fucose + NAD+ = GDP-4-dehydro-6-deoxy-D-mannose + NADH + H+.
Identifier: GO:0050577
Parent terms: is a oxidoreductase activity, acting on the CH-OH group of donors, NAD or NADP as acceptor
